metanephric mesenchyme development
Homo sapiens, Harmonizome dataset GO Biological Process Annotations 2023

The biological process whose specific outcome is the progression of a metanephric mesenchyme from an initial condition to its mature state. This process begins with the formation of metanephric mesenchyme and ends with the mature structure. Metanephric mesenchyme is the tissue made up of loosely connected mesenchymal cells in the metanephros. (Gene Ontology, GO_0072075)

Link: http://amigo.geneontology.org/amigo/term/GO_0072075
Set type: biological process
Association: gene-biological process associations from curated gene annotations
Measurement: association by literature curation

Genes (11):
BASP1 OXSR1 PAX2 PKD2 SHH SIX1 SIX4 STAT1 TCF21 WNT4 WT1
